natural killer cell activation (GO:0030101)
Mus musculus, miEAA, GO Annotations indirect mature

microRNAs (51):
- mmu-miR-1198-5p
- mmu-miR-339-5p
- mmu-miR-30e-5p
- mmu-miR-297a-5p
- mmu-miR-297b-5p
- mmu-miR-675-3p
- mmu-miR-1955-5p
- mmu-miR-30a-5p
- mmu-miR-1188-5p
- mmu-miR-292a-5p
- mmu-miR-34b-5p
- mmu-miR-329-3p
- mmu-miR-3082-5p
- mmu-miR-466l-5p
- mmu-miR-200a-3p
- mmu-miR-9-5p
- mmu-miR-466i-5p
- mmu-miR-511-3p
- mmu-miR-362-3p
- mmu-miR-3090-3p
- mmu-miR-466p-5p
- mmu-miR-30c-5p
- mmu-miR-30d-5p
- mmu-miR-384-5p
- mmu-miR-141-3p
- mmu-miR-466d-5p
- mmu-miR-297c-5p
- mmu-miR-466e-5p
- mmu-miR-3102-3p
- mmu-miR-706
- mmu-miR-290a-5p
- mmu-miR-684
- mmu-miR-139-5p
- mmu-miR-19b-3p
- mmu-miR-1894-5p
- mmu-miR-3087-3p
- mmu-miR-466k
- mmu-miR-741-3p
- mmu-miR-5113
- mmu-miR-30b-5p
- mmu-miR-466a-5p
- mmu-miR-466i-3p
- mmu-miR-3103-3p
- mmu-miR-665-3p
- mmu-miR-3473c
- mmu-miR-140-5p
- mmu-miR-1927
- mmu-miR-10a-5p
- mmu-miR-10b-5p
- mmu-miR-1187
- mmu-miR-876-3p
